# negative regulation of metaphase/anaphase transition of meiotic cell cycle

Organism: Sus scrofa
Source: Gene Ontology annotations
Aspect: biological process
Evidence codes: IBA biological aspect of ancestor; IEA electronic annotation; IMP mutant phenotype; ISS sequence or structural similarity

Any process that stops, prevents or reduces the frequency, rate or extent of metaphase/anaphase transition of meiotic cell cycle.

Genes annotated directly (1):
- MOS (MOS proto-oncogene, serine/threonine kinase): involved in, IMP (happens during meiosis II cell cycle phase) PMID:12533425; ISS (happens during female meiosis II); IBA; IEA

Further genes annotated to more specific terms (1):
CHFR

Identifier: GO:1902103
Synonyms: down regulation of meiotic metaphase/anaphase transition; down regulation of metaphase/anaphase transition of meiotic cell cycle; down-regulation of meiotic metaphase/anaphase transition; down-regulation of metaphase/anaphase transition of meiotic cell cycle; downregulation of meiotic metaphase/anaphase transition; downregulation of metaphase/anaphase transition of meiotic cell cycle
Parent terms: is a negative regulation of meiotic cell cycle phase transition; is a negative regulation of metaphase/anaphase transition of cell cycle; is a regulation of metaphase/anaphase transition of meiotic cell cycle; is a negative regulation of meiotic chromosome separation
Regulates: negatively regulates metaphase/anaphase transition of meiotic cell cycle
Child terms with annotated genes: meiotic spindle checkpoint signaling (1)
